Gene list: PTGIS
Species: Homo sapiens
Database: Harmonizome dataset Pathway Commons Protein-Protein Interactions
Description: prostaglandin I2 (prostacyclin) synthase. This gene encodes a member of the cytochrome P450 superfamily of enzymes. The cytochrome P450 proteins are monooxygenases which catalyze many reactions involved in drug metabolism and synthesis of cholesterol, steroids and other lipids. However, this protein is considered a member of the cytochrome P450 superfamily on the basis of sequence similarity rather than functional similarity. This endoplasmic reticulum membrane protein catalyzes the conversion of prostglandin H2 to prostacyclin (prostaglandin I2), a potent vasodilator and inhibitor of platelet aggregation. An imbalance of prostacyclin and its physiological antagonist thromboxane A2 contribute to the development of myocardial infarction, stroke, and atherosclerosis. [provided by RefSeq, Jul 2008] (NCBI Entrez Gene Database, 5740)
Link: http://www.ncbi.nlm.nih.gov/gene/5740
Set type: interacting protein
Association: protein-protein associations from low-throughput or high-throughput protein-protein interaction data
Measurement: association by data aggregation

Genes (4):
PTGS2 APP CAV1 PTGS1
